# left/right pattern formation

Organism: Macaca mulatta
Source: Gene Ontology annotations
Aspect: biological process
Evidence codes: IEA electronic annotation

The pattern specification process that results in the subdivision of the left/right axis in space to define an area or volume in which specific patterns of cell differentiation will take place or in which cells interpret a specific environment.

Genes annotated directly (3):
- DNAAF1 (dynein axonemal assembly factor 1): involved in, IEA
- MEGF8 (multiple EGF like domains 8): involved in, IEA
- ZIC3 (Zic family member 3): involved in, IEA

Further genes annotated to more specific terms (45):
IHH, PKD2, DNAAF11, NODAL, ASB2, SMO, DVL1, ODAD4, GATA4, VANGL2, FOXJ1, DNAAF19, CER1, MMP21, TBX20, FOLR1, CNOT3, MESP1, SHH, DVL2, DLL1, CFAP52, SMAD2, RFX3, APLNR,
FOXH1, TGFBR2, ENG, NOTCH2, DNAAF4, NPHP3, PIERCE2, ODAD2, CRIPTO, DNAI1, DAW1, NEK8, PITX2, ENKUR, CITED2, NOTCH1, CFAP45, PIERCE1, CCDC39, CFC1

Identifier: GO:0060972
Parent terms: is a regionalization
Child terms with annotated genes: determination of left/right symmetry (47); embryonic heart tube left/right pattern formation (3); left/right axis specification (6)
